# decreased b-wave amplitude

Organism: Mus musculus
Source: Mouse Genome Informatics, Mammalian Phenotype annotations of single-gene genotypes

reduction in the size (height or maximum displacement) of the b-wave as measured in the electroretinogram

Genes whose perturbation gives this phenotype (81):
- Grn (granulin): Grn<tm1.1Far>/Grn<tm1.1Far> PMID:25155018
- Pcare (photoreceptor cilium actin regulator): Pcare<tm1Kpal>/Pcare<tm1Kpal> PMID:25616964
- Ttll5 (tubulin tyrosine ligase-like family, member 5): Ttll5<tm1.1N>/Ttll5<tm1.1N> PMID:27162334
- Cnga1 (cyclic nucleotide gated channel alpha 1): Cnga1<m1Mhda>/Cnga1<m1Mhda> PMID:36115851
- Rbp4 (retinol binding protein 4, plasma): Rbp4<tm2Zhel>/Rbp4<tm2Zhel> PMID:26974396
- Ptpn6 (protein tyrosine phosphatase, non-receptor type 6): Ptpn6<me-v>/Ptpn6<me-v> PMID:16505059
- Asrgl1 (asparaginase like 1): Asrgl1<em1Xjz>/Asrgl1<em1Xjz> PMID:35118070
- Pcdh15 (protocadherin 15): Pcdh15<av-5J>/Pcdh15<av-5J> PMID:16799054
- Mir183 (microRNA 183): Mir183<em1Jzb>/Mir183<em1Jzb> PMID:32176259
- Reep6 (receptor accessory protein 6): Reep6<em2Ruch>/Reep6<em2Ruch> PMID:28475715; Reep6<em1Ruch>/Reep6<em1Ruch> PMID:27889058
- mt-Nd6 (NADH dehydrogenase 6, mitochondrial): mt-Nd6<m3Dwa> PMID:23129651
- Hsp90aa1 (heat shock protein 90, alpha (cytosolic), class A member 1): Hsp90aa1<Tg(Tyr)2396BOve>/Hsp90aa1<Tg(Tyr)2396BOve> PMID:31408169
- Sod1 (superoxide dismutase 1, soluble): Sod1<tm1Leb>/Sod1<tm1Leb> PMID:18372426
- Epg5 (ectopic P-granules 5 autophagy tethering factor): Epg5<tm1Ygz>/Epg5<tm1Ygz> PMID:27715390
- Gt(ROSA)26Sor (gene trap ROSA 26, Philippe Soriano): Gt(ROSA)26Sor<tm1.1(CAG-ATP1A3*D591V,-EGFP)Bcgen>/Gt(ROSA)26Sor<+> PMID:32440726
- Lrit3 (leucine-rich repeat, immunoglobulin-like and transmembrane domains 3): Lrit3<tm1Lex>/Lrit3<tm1Lex> PMID:24598786; Lrit3<tvrm257>/Lrit3<tvrm257> PMID:26427409
- Myo7a (myosin VIIA): Myo7a<tm1b(EUCOMM)Wtsi>/Myo7a<tm1b(EUCOMM)Wtsi> PMID:31824252; Myo7a<tm1b(EUCOMM)Wtsi>/Myo7a<+> PMID:31824252
- Cerkl (ceramide kinase-like): Cerkl<em1Gmar>/Cerkl<tm1.1Geno> PMID:32658961
- Fmr1 (fragile X messenger ribonucleoprotein 1): Fmr1<tm1Cgr>/Y PMID:25153086
- Irf3 (interferon regulatory factor 3): Irf3<tm1Ttg>/Irf3<tm1Ttg> PMID:31281243
- Cep78 (centrosomal protein 78): Cep78<em2Gpt>/Cep78<em2Gpt> PMID:36206347; Cep78<em1Xjg>/Cep78<em1Xjg> PMID:36756949
- Crx (cone-rod homeobox): Crx<tm1.1Smgc>/Crx<+> PMID:24516401; Crx<tm2.1Smgc>/Crx<+> PMID:24516401; Crx<em1Smgc>/Crx<+> PMID:37963072
- Eml1 (echinoderm microtubule associated protein like 1): Eml1<tvrm360>/Eml1<tvrm360> PMID:32221352
- Mtnr1a (melatonin receptor 1A): Mtnr1a<tm1Rep>/Mtnr1a<tm1Rep> PMID:19706469
- Adrb2 (adrenergic receptor, beta 2): Adrb2<tm1Bkk>/Adrb2<tm1Bkk> PMID:23894672
- Rpgrip1 (retinitis pigmentosa GTPase regulator interacting protein 1): Rpgrip1<tvrm111>/Rpgrip1<tvrm111> PMID:28859131
- Clcc1 (chloride channel CLIC-like 1): Clcc1<tm1b(KOMP)Mbp>/Clcc1<+> PMID:30157172
- Impg2 (interphotoreceptor matrix proteoglycan 2): Impg2<em1Xjz>/Impg2<em1Xjz> PMID:32242237
- Nmnat1 (nicotinamide nucleotide adenylyltransferase 1): Nmnat1<tvrm113>/Nmnat1<tvrm113> PMID:27207593; Nmnat1<imh>/Nmnat1<imh> PMID:27207593; Nmnat1<tm1Ruch>/Nmnat1<tm1d(EUCOMM)Wtsi> PMID:29674119
- Mef2d (myocyte enhancer factor 2D): Mef2d<tm1.2Tfur>/Mef2d<tm1.2Tfur> PMID:25757744
- rd24: rd24/rd24
- Samd7 (sterile alpha motif domain containing 7): Samd7<tm1Tfur>/Samd7<tm1Tfur> PMID:28900001
- Rs1 (retinoschisis (X-linked, juvenile) 1 (human)): Rs1<tm1Sie>/Y PMID:17652759; Rs1<em1Fegu>/Y PMID:29379415; Rs1<tm1.1Rom>/Y PMID:31174210; 2 more
- Tlcd3b (TLC domain containing 3B): Tlcd3b<em1(IMPC)Bay>/Tlcd3b<em1(IMPC)Bay> PMID:33077892
- Rp2 (retinitis pigmentosa 2 homolog): Rp2<tm1.2Asw>/Rp2<tm1.2Asw> PMID:23745007; Rp2<tm1.2Asw>/Y PMID:23745007; Rp2<Gt(EUCJ0183f04)Hmgu>/Y PMID:25422369; 1 more
- Ctnna1 (catenin alpha 1): Ctnna1<Tvrm5>/Ctnna1<Tvrm5> PMID:26691986
- Cwc27 (CWC27 spliceosome-associated protein): Cwc27<em1Bay>/Cwc27<em1Bay> PMID:28285769
- Enkd1 (enkurin domain containing 1): Enkd1<em1Jzho>/Enkd1<em1Jzho> PMID:35301795
- Kl (klotho): Kl<kl>/Kl<kl> PMID:24045987
- Lrp5 (low density lipoprotein receptor-related protein 5): Lrp5<tvrm111B>/Lrp5<tvrm111B> PMID:28356706
- Gpr75 (G protein-coupled receptor 75): Gpr75<tm1(KOMP)Vlcg>/Gpr75<tm1(KOMP)Vlcg> PMID:37840219
- Cacna1f (calcium channel, voltage-dependent, alpha 1F subunit): Cacna1f<tm1.1Sdie>/Cacna1f<+> PMID:24163243; Cacna1f<tm1.2Sdie>/Cacna1f<tm1.2Sdie> PMID:24466230; Cacna1f<tm1.2Sdie>/Y PMID:24466230; 2 more
- Hcar1 (hydrocarboxylic acid receptor 1): Hcar1<tm1Lex>/Hcar1<tm1Lex> PMID:31220454
- Bsg (basigin): Bsg<tm1Tmu>/Bsg<tm1Tmu> PMID:10967074
- Cfh (complement component factor h): Cfh<tm1Mbo>/Cfh<tm1Mbo> PMID:17921253
- Adam9 (ADAM metallopeptidase domain 9): Adam9<tm1Bbl>/Adam9<tm1Bbl> PMID:19409519
- Hkdc1 (hexokinase domain containing 1): Hkdc1<em1Xjz>/Hkdc1<em1Xjz> PMID:30085091; Hkdc1<em2Xjz>/Hkdc1<em2Xjz> PMID:30085091; Hkdc1<em1Xjz>/Hkdc1<em2Xjz> PMID:30085091
- Gnat2 (G protein subunit alpha transducin 2): Gnat2<m1Erica>/Gnat2<m1Erica> PMID:23580486
- Rp1 (retinitis pigmentosa 1 (human)): Rp1<m1Jdun>/Rp1<m1Jdun> PMID:25088982
- C3 (complement component 3): C3<tm1Crr>/C3<tm1Crr> PMID:23074214
- Agpat3 (1-acylglycerol-3-phosphate O-acyltransferase 3): Agpat3<tm1a(EUCOMM)Wtsi>/Agpat3<tm1a(EUCOMM)Wtsi> PMID:28578316
- Cx3cr1 (C-X3-C motif chemokine receptor 1): Cx3cr1<tm1Litt>/Cx3cr1<tm1Litt> PMID:29669747
- Tubgcp4 (tubulin, gamma complex component 4): Tubgcp4<tm1Rzh>/Tubgcp4<+> PMID:31209365
- Atf6 (activating transcription factor 6): Atf6<tm1.1Rjk>/Atf6<tm1.1Rjk> PMID:26029869
- Fam161a (family with sequence similarity 161, member A): Fam161a<Gt(462E7)Cmhd>/Fam161a<Gt(462E7)Cmhd> PMID:24833722
- Prph2 (peripherin 2): Prph2<Rd2>/Prph2<Rd2> PMID:11978760; Prph2<tm1.1Itl>/Prph2<+> PMID:25001182; Prph2<tm1.1Itl>/Prph2<tm1.1Itl> PMID:25001182; 6 more
- Rtbdn (retbindin): Rtbdn<tm1.1Itl>/Rtbdn<tm1.1Itl> PMID:29079576; Rtbdn<tm1.1Itl>/Rtbdn<+> PMID:29079576
- Sirt6 (sirtuin 6): Sirt6<tm1Fwa>/Sirt6<tm1Fwa> PMID:28448551
- Cyp4v3 (cytochrome P450, family 4, subfamily v, polypeptide 3): Cyp4v3<em1Xsu>/Cyp4v3<em1Xsu> PMID:35230417
- C3ar1 (complement component 3a receptor 1): C3ar1<tm1Cge>/C3ar1<tm1Cge> PMID:23074214
- Sdccag8 (serologically defined colon cancer antigen 8): Sdccag8<em1Lji>/Sdccag8<em1Lji> PMID:35503560; Sdccag8<em2Lji>/Sdccag8<em2Lji> PMID:35503560
- Cep250 (centrosomal protein 250): Cep250<tm1Jzb>/Cep250<tm1Jzb> PMID:30998843
- Cfap418 (cilia and flagella associated protein 418): Cfap418<em1Jyang>/Cfap418<em1Jyang> PMID:29440555; Cfap418<em2Jyang>/Cfap418<em2Jyang> PMID:29440555; Cfap418<em3Jyang>/Cfap418<em3Jyang> PMID:29440555
- Rpgr (retinitis pigmentosa GTPase regulator): Rpgr<Rd9>/Rpgr<Rd9> PMID:22563472; Rpgr<Rd9>/Y PMID:22563472
- Fscn2 (fascin actin-bundling protein 2): Fscn2<em1Fhan>/Fscn2<em1Fhan> PMID:30082328
- Lztfl1 (leucine zipper transcription factor-like 1): Lztfl1<tm1e(KOMP)Wtsi>/Lztfl1<tm1e(KOMP)Wtsi> PMID:26216965
- Rho (rhodopsin): Rho<tm1.1Eye>/Rho<+> PMID:22252712
- Rab28 (RAB28, member RAS oncogene family): Rab28<tm1d(EUCOMM)Hmgu>/Rab28<tm1d(EUCOMM)Hmgu> PMID:30228185; Rab28<tm1d(EUCOMM)Wtsi>/Rab28<tm1d(EUCOMM)Wtsi> PMID:30228185
- Epor (erythropoietin receptor): Epor<tm1.2Jtp>/Epor<tm1.2Jtp> PMID:32093902
- Opn1mw (opsin 1 (cone pigments), medium-wave-sensitive (color blindness, deutan)): Opn1mw<tm1a(EUCOMM)Wtsi>/Opn1mw<tm1a(EUCOMM)Wtsi> PMID:28751656
- Pitx2 (paired-like homeodomain transcription factor 2): Pitx2<egl1>/Pitx2<egl1>
- Grm6 (glutamate receptor, metabotropic 6): Grm6<nob7>/Grm6<nob7> PMID:26241901; Grm6<nob3>/Grm6<nob7> PMID:26241901; Grm6<nob8>/Grm6<nob8> PMID:28490646
- Lpcat1 (lysophosphatidylcholine acyltransferase 1): Lpcat1<rd11>/Lpcat1<rd11> PMID:24557352
- Yap1 (yes-associated protein 1): Yap1<tm1.1Hmc>/Yap1<+> PMID:32801350
- Tshr (thyroid stimulating hormone receptor): Tshr<hyt-2J>/Tshr<hyt-2J>
- Cnga3 (cyclic nucleotide gated channel alpha 3): Cnga3<cpfl5>/Cnga3<cpfl5> PMID:22509403
- nob10: nob10/nob10
- Slc38a8 (solute carrier family 38, member 8): Slc38a8<em1Lmon>/Slc38a8<em1Lmon> PMID:37862028
- Tyr (tyrosinase): Tyr<c-2J>/Tyr<c-2J> PMID:15161869
- Slc4a5 (solute carrier family 4, sodium bicarbonate cotransporter, member 5): Slc4a5<tvrm77>/Slc4a5<tvrm77> PMID:35216333
- Mfrp (membrane frizzled-related protein): Mfrp<rd6-2J>/Mfrp<rd6-2J>

Identifier: MP:0012144
Synonyms: attenuated b wave amplitude; reduced b wave amplitude
Parent terms: is a abnormal b-wave amplitude
